Regulator: Hdac4 (histone deacetylase 4)
Species: Mus musculus
Database: RegNetwork

Targets (111):
- Atm (ataxia telangiectasia mutated)
- Cbx5 (chromobox 5)
- Creb1 (cAMP responsive element binding protein 1)
- Csnk2a1 (casein kinase 2, alpha 1 polypeptide)
- Dnajb6 (DnaJ heat shock protein family (Hsp40) member B6)
- Foxo1 (forkhead box O1)
- Gatad2a (GATA zinc finger domain containing 2A)
- Gja1 (gap junction protein, alpha 1)
- Gli2 (GLI-Kruppel family member GLI2)
- H2ab1 (H2A.B variant histone 1)
- H2ab2 (H2A.B variant histone 2)
- H2ab3 (H2A.B variant histone 3)
- H2ac1 (H2A clustered histone 1)
- H2ac10 (H2A clustered histone 10)
- H2ac11 (H2A clustered histone 11)
- H2ac12 (H2A clustered histone 12)
- H2ac13 (H2A clustered histone 13)
- H2ac15 (H2A clustered histone 15)
- H2ac18 (H2A clustered histone 18)
- H2ac19 (H2A clustered histone 19)
- H2ac20 (H2A clustered histone 20)
- H2ac21 (H2A clustered histone 21)
- H2ac22 (H2A clustered histone 22)
- H2ac23 (H2A clustered histone 23)
- H2ac25 (H2A clustered histone 25)
- H2ac4 (H2A clustered histone 4)
- H2ac6 (H2A clustered histone 6)
- H2ac7 (H2A clustered histone 7)
- H2ac8 (H2A clustered histone 8)
- H2afb1
- H2aj (H2J.A histone)
- H2al1a (H2A histone family member L1A)
- H2al1b (H2A histone family member L1B)
- H2al1c (H2A histone family member L1C)
- H2al1d (H2A histone family member L1D)
- H2al1e (H2A histone family member L1E)
- H2al1f (H2A histone family member L1F)
- H2al1g (H2A histone family member L1G)
- H2al1h (H2A histone family member L1H)
- H2al1i (H2A histone family member L1I)
- H2al1j (H2A histone family member L1J)
- H2al1k (H2A histone family member L1K)
- H2al1m (H2A histone family member L1M)
- H2al1n (H2A histone family member L1N)
- H2al1o (H2A histone family member L1O)
- H2al2b (H2A histone family member L2B)
- H2al2c (H2A histone family member L2C)
- H2ax (H2A.X variant histone)
- H2az1 (H2A.Z variant histone 1)
- H2az2 (H2A.Z histone variant 2)
- H2bc1 (H2B clustered histone 1)
- H2bc11 (H2B clustered histone 11)
- H2bc12 (H2B clustered histone 12)
- H2bc13 (H2B clustered histone 13)
- H2bc14 (H2B clustered histone 14)
- H2bc15 (H2B clustered histone 15)
- H2bc18 (H2B clustered histone 18)
- H2bc21 (H2B clustered histone 21)
- H2bc22 (H2B clustered histone 22)
- H2bc23 (H2B clustered histone 23)
- H2bc24 (H2B clustered histone 24)
- H2bc26 (H2B clustered histone 26)
- H2bc27 (H2B clustered histone 27)
- H2bc3 (H2B clustered histone 3)
- H2bc4 (H2B clustered histone 4)
- H2bc6 (H2B clustered histone 6)
- H2bc7 (H2B clustered histone 7)
- H2bc8 (H2B clustered histone 8)
- H2bc9 (H2B clustered histone 9)
- H2bl1 (H2B.L histone variant 1)
- H2bw2 (H2B.W histone 2)
- Hdac1 (histone deacetylase 1)
- Hdac10 (histone deacetylase 10)
- Hdac11 (histone deacetylase 11)
- Hdac2 (histone deacetylase 2)
- Hdac3 (histone deacetylase 3)
- Hdac6 (histone deacetylase 6)
- Hdac7 (histone deacetylase 7)
- Hdac8 (histone deacetylase 8)
- Hist1h2ap
- Hr (Hr, lysine demethylase and nuclear receptor corepressor)
- Ifrd1 (interferon-related developmental regulator 1)
- Ing2 (inhibitor of growth family, member 2)
- Macroh2a1 (macroH2A.1 histone)
- Macroh2a2 (macroH2A.2 histone)
- Mbd2 (methyl-CpG binding domain protein 2)
- Mbd3 (methyl-CpG binding domain protein 3)
- Mef2a (myocyte enhancer factor 2A)
- Mef2c (myocyte enhancer factor 2C)
- Mef2d (myocyte enhancer factor 2D)
- Morf4l1 (mortality factor 4 like 1)
- Mta2 (metastasis-associated gene family, member 2)
- Mta3 (metastasis associated 3)
- Myocd (myocardin)
- Nars1 (asparaginyl-tRNA synthetase 1)
- Ncf4 (neutrophil cytosolic factor 4)
- Phf12 (PHD finger protein 12)
- Phf21a (PHD finger protein 21A)
- Ppp2ca (protein phosphatase 2 (formerly 2A), catalytic subunit, alpha isoform)
- Rbbp4 (retinoblastoma binding protein 4, chromatin remodeling factor)
- Rbbp7 (retinoblastoma binding protein 7, chromatin remodeling factor)
- Rfxank (regulatory factor X-associated ankyrin-containing protein)
- Runx2 (runt related transcription factor 2)
- Sall1 (spalt like transcription factor 1)
- Sap18 (Sin3A-associated polypeptide 18)
- Sap30 (Sin3A associated protein 30)
- Satb2 (special AT-rich sequence binding protein 2)
- Suds3 (suppressor of defective silencing 3 homolog (S. cerevisiae))
- Tnf (tumor necrosis factor)
- Ywhab (tyrosine 3-monooxygenase/tryptophan 5-monooxygenase activation protein, beta polypeptide)
- Zfp217 (zinc finger protein 217)
